SF3B1 (Homo sapiens): relations recorded in curated interaction databases (part 1 of 2)

SF3B1 interacts with AAR2 (BioGRID) [PMID 28515276]; ABT1 (BioGRID) [PMID 33961781]; ACE2 (BioGRID) [PMID 36057605]; ACIN1 (BioGRID) [PMID 35271311]; ACTC1 (BioGRID) [PMID 30890647]; ADARB1 (BioGRID) [PMID 32433965]; AGO1 (IntAct) [PMID 17932509]; AGO2 (IntAct) [PMID 17932509]; ALYREF (BioGRID) [PMID 35271311]; AMPD2 (BioGRID) [PMID 35831314]; ANAPC10 (HPRD) [PMID 15456888, 16055720]; ANLN (BioGRID) [PMID 31586073]; AP2A1 (BioGRID) [PMID 35271311]; APBB1 (BioGRID/HPRD) [PMID 16055720]; APOBEC3D (BioGRID) [PMID 33961781]; AQR (IntAct/DIP) [PMID 25599396]; AR (BioGRID) [PMID 32814769, 35785414]; ARCN1 (BioGRID) [PMID 26344197]; ARF6 (IntAct) [PMID 17353931]; ARID1A (HPRD) [PMID 16055720]; ARL4D (BioGRID) [PMID 35844135]; ARMC7 (IntAct) [PMID 33509932]; ARRB2 (IntAct/BioGRID) [PMID 17620599]; ATF1 (BioGRID) [PMID 29884807]; ATG12 (IntAct/BioGRID) [PMID 17353931].
SF3B1 interacts with ATP1A1 (BioGRID) [PMID 35681168]; ATXN3 (BioGRID) [PMID 30455355]; AURKB (BioGRID) [PMID 31586073]; BAP1 (BioGRID) [PMID 35446349]; BAZ1B (BioGRID) [PMID 16603771, 35831314]; BCAS2 (BioGRID) [PMID 35271311]; BCLAF1 (BioGRID) [PMID 35271311]; BIRC3 (BioGRID) [PMID 30948266]; BRCA1 (BioGRID) [PMID 26831064]; BRD4 (BioGRID) [PMID 31239290, 32416067, 35987950]; BRD7 (BioGRID) [PMID 30940648]; BRF2 (IntAct/BioGRID) [PMID 17353931]; BTF3 (BioGRID) [PMID 35831314]; BUD13 (IntAct) [PMID 33509932]; BZW1 (BioGRID) [PMID 35831314]; C11orf58 (IntAct/BioGRID) [PMID 21900206]; CALM1 (BioGRID) [PMID 15840729]; CALM2 (BioGRID) [PMID 15840729]; CALM3 (BioGRID) [PMID 15840729]; CAND1 (IntAct/BioGRID) [PMID 21145461]; CAPZA1 (BioGRID) [PMID 26344197]; CCAR1 (BioGRID) [PMID 35271311]; CCDC12 (BioGRID) [PMID 35271311]; CCDC8 (BioGRID) [PMID 24711643]; CCDC97 (IntAct/BioGRID) [PMID 26344197, 28514442, 33961781, 35271311].
SF3B1 interacts with CCNE1 (BioGRID) [PMID 9891079]; CCNF (BioGRID) [PMID 36114006]; CCT2 (HPRD) [PMID 16055720]; CCT4 (HPRD) [PMID 16055720]; CCT6A (BioGRID) [PMID 22939629]; CCT7 (HPRD) [PMID 16055720]; CD2BP2 (BioGRID) [PMID 28561026]; CDC40 (BioGRID) [PMID 35271311]; CDC5L (IntAct/BioGRID) [PMID 11101529, 20467437, 29395067, 33509932, 35271311, 35831314]; CDCA5 (BioGRID) [PMID 31010829]; CDK9 (BioGRID) [PMID 26209609]; CERT1 (BioGRID) [PMID 35831314]; CFLAR (IntAct) [PMID 17353931]; CFTR (IntAct) [PMID 31324722, 36012204]; CHD3 (BioGRID) [PMID 28977666]; CHD4 (BioGRID) [PMID 28977666]; CHEK2 (IntAct/BioGRID) [PMID 23178491]; CHERP (BioGRID/HPRD) [PMID 12234937, 35831314]; CHMP4B (BioGRID) [PMID 31586073]; CHMP4C (BioGRID) [PMID 31586073]; CIC (BioGRID) [PMID 29844126]; CIT (BioGRID) [PMID 31586073]; CLK1 (BioGRID) [PMID 26167880]; CMTR1 (BioGRID) [PMID 30320910]; COMMD4 (BioGRID) [PMID 35271311].
SF3B1 interacts with COMMD6 (BioGRID) [PMID 35271311]; COPA (BioGRID) [PMID 26344197]; COPB1 (BioGRID) [PMID 26344197]; COPG1 (BioGRID) [PMID 26344197]; COPS5 (IntAct/BioGRID) [PMID 21145461]; COPZ1 (BioGRID) [PMID 26344197]; CRIPT (IntAct) [PMID 33509932]; CRNKL1 (IntAct/BioGRID) [PMID 33509932, 35271311]; CSNK1A1 (IntAct/BioGRID) [PMID 32707033]; CSNK2A1 (IntAct/BioGRID) [PMID 22113938]; CT45A5 (BioGRID) [PMID 35271311]; CTBP1 (IntAct) [PMID 31041561]; CUL1 (IntAct/BioGRID) [PMID 21145461]; CUL3 (IntAct/BioGRID) [PMID 21145461]; CUL7 (BioGRID) [PMID 24711643]; CWC15 (IntAct/BioGRID) [PMID 33509932, 35271311, 35831314]; CWC22 (IntAct) [PMID 33509932]; CWC27 (IntAct) [PMID 33509932]; CYLD (BioGRID) [PMID 27591049]; DCPS (BioGRID) [PMID 29478914]; DDRGK1 (BioGRID) [PMID 32807901]; DDX17 (HPRD) [PMID 15848144]; DDX18 (BioGRID) [PMID 35271311]; DDX21 (BioGRID) [PMID 35831314]; DDX23 (BioGRID/HPRD) [PMID 15848144, 35271311].
SF3B1 interacts with DDX39B (BioGRID) [PMID 35271311]; DDX41 (IntAct) [PMID 25920683]; DDX42 (BioGRID/HPRD) [PMID 12234937, 35271311, 35831314]; DDX46 (BioGRID) [PMID 35831314]; DDX5 (BioGRID/HPRD) [PMID 15848144, 35271311]; DEK (BioGRID) [PMID 35831314]; DHX15 (IntAct/BioGRID/HPRD) [PMID 12234937, 15146077, 24304693, 26344197, 29021621, 35271311 and 1 more]; DHX16 (IntAct) [PMID 33509932]; DHX9 (HPRD) [PMID 15848144]; DNAJC8 (BioGRID/HPRD) [PMID 12234937, 33957083, 33961781, 35271311, 35831314]; DPF2 (BioGRID) [PMID 28533407]; DUX4 (IntAct/BioGRID) [PMID 26816005]; DYNC1H1 (BioGRID) [PMID 35831314]; DYRK1A (HPRD) [PMID 16512921]; E2F4 (BioGRID) [PMID 35253629]; E4F1 (IntAct/BioGRID) [PMID 28514442]; ECT2 (BioGRID) [PMID 31586073]; EED (BioGRID) [PMID 24457600]; EFTUD2 (IntAct/BioGRID/HPRD) [PMID 15848144, 22939629, 28515276, 33509932, 35271311]; EIF4A3 (IntAct/BioGRID) [PMID 23084401, 35271311]; ELAVL1 (HPRD) [PMID 15848144]; ELP1 (BioGRID) [PMID 35831314]; EMC1 (BioGRID) [PMID 27342126]; EMC2 (IntAct/BioGRID) [PMID 26496610, 27342126]; EP300 (BioGRID) [PMID 30110629, 33742100].
SF3B1 interacts with EPRS1 (BioGRID) [PMID 22939629]; ERCC6 (BioGRID) [PMID 26030138]; ERG (BioGRID) [PMID 24591637]; ERH (BioGRID) [PMID 35271311]; ESR1 (IntAct/BioGRID) [PMID 21182205, 23403292]; EWSR1 (BioGRID) [PMID 29884807]; EZH2 (BioGRID) [PMID 24457600]; FANCD2 (BioGRID) [PMID 31180492]; FBL (HPRD) [PMID 15848144]; FBXO6 (BioGRID) [PMID 22268729]; FBXW11 (BioGRID) [PMID 25515538]; FBXW7 (BioGRID) [PMID 33658012]; FGFBP1 (BioGRID) [PMID 33961781]; FLCN (BioGRID) [PMID 27353360]; FMR1 (IntAct) [PMID 31413325]; FN1 (IntAct/BioGRID) [PMID 19738201]; FOLR1 (BioGRID) [PMID 34185411]; FOXB1 (IntAct/BioGRID) [PMID 25609649]; FOXK2 (IntAct/BioGRID) [PMID 25609649]; FOXL1 (BioGRID) [PMID 25609649]; FOXO1 (BioGRID) [PMID 36964488]; FOXQ1 (IntAct/BioGRID) [PMID 25609649]; FUS (IntAct/BioGRID) [PMID 27460707, 29884807]; FUT6 (IntAct) [PMID 23809146]; FZR1 (BioGRID) [PMID 33306668].
SF3B1 interacts with GABARAP (IntAct) [PMID 20562859]; GAS7 (HPRD) [PMID 16055720]; GATA4 (BioGRID) [PMID 35182466]; GCN1 (BioGRID) [PMID 35831314]; GPATCH11 (BioGRID) [PMID 35271311]; GPKOW (IntAct) [PMID 33509932]; GRWD1 (BioGRID) [PMID 29991511]; GSK3B (IntAct/BioGRID) [PMID 17353931]; H1-1 (BioGRID) [PMID 26186194, 29764937, 33961781]; H1-10 (HPRD) [PMID 15848144]; H1-2 (HPRD) [PMID 15848144]; H1-3 (BioGRID) [PMID 33961781]; H1-4 (IntAct/BioGRID) [PMID 28514442, 33961781]; H1-5 (BioGRID) [PMID 33961781]; H1-7 (BioGRID) [PMID 33961781]; H3-3A (BioGRID) [PMID 17403666]; H3-3B (BioGRID) [PMID 17403666]; H3C1 (BioGRID) [PMID 26527279, 29764937]; H3C10 (BioGRID) [PMID 26527279, 29764937]; H3C11 (BioGRID) [PMID 26527279, 29764937]; H3C12 (BioGRID) [PMID 26527279, 29764937]; H3C2 (BioGRID) [PMID 26527279, 29764937]; H3C3 (BioGRID) [PMID 26527279, 29764937]; H3C4 (BioGRID) [PMID 26527279, 29764937]; H3C6 (BioGRID) [PMID 26527279, 29764937].
SF3B1 interacts with H3C7 (BioGRID) [PMID 26527279, 29764937]; H3C8 (BioGRID) [PMID 26527279, 29764937]; H4C1 (BioGRID) [PMID 30804502]; H4C11 (BioGRID) [PMID 30804502]; H4C12 (BioGRID) [PMID 30804502]; H4C13 (BioGRID) [PMID 30804502]; H4C14 (BioGRID) [PMID 30804502]; H4C15 (BioGRID) [PMID 30804502]; H4C16 (BioGRID) [PMID 30804502]; H4C2 (BioGRID) [PMID 30804502]; H4C3 (BioGRID) [PMID 30804502]; H4C4 (BioGRID) [PMID 30804502]; H4C5 (BioGRID) [PMID 30804502]; H4C6 (BioGRID) [PMID 30804502]; H4C8 (BioGRID) [PMID 30804502]; H4C9 (BioGRID) [PMID 30804502]; HBS1L (HPRD) [PMID 12234937]; HDAC3 (IntAct/BioGRID) [PMID 17353931]; HDAC5 (BioGRID) [PMID 21081666]; HDLBP (BioGRID) [PMID 36244648]; HEXIM1 (BioGRID) [PMID 29845934]; HMG20B (BioGRID) [PMID 35831314]; HMGB1 (IntAct/BioGRID) [PMID 29721183]; HNF4A (BIND) [PMID 14988562]; HNRNPA0 (BioGRID) [PMID 35271311].
SF3B1 interacts with HNRNPA1 (HPRD) [PMID 15848144]; HNRNPA2B1 (HPRD) [PMID 15848144]; HNRNPA3 (HPRD) [PMID 15848144]; HNRNPC (BioGRID/HPRD) [PMID 15848144, 35271311]; HNRNPK (BioGRID/HPRD) [PMID 15848144, 22939629]; HNRNPL (HPRD) [PMID 15848144]; HNRNPM (BioGRID) [PMID 22939629]; HNRNPR (BioGRID/HPRD) [PMID 15848144, 22939629]; HNRNPU (HPRD) [PMID 15848144]; HSPA1A (BioGRID) [PMID 32687490]; HSPA1B (BioGRID) [PMID 32687490]; HSPA7 (BioGRID) [PMID 32687490]; HSPA8 (BioGRID) [PMID 32687490, 35831314]; HSPD1 (BioGRID/HPRD) [PMID 12234937, 35831314]; HTATSF1 (IntAct/BioGRID) [PMID 30567737, 35271311]; IFI16 (BioGRID) [PMID 31665637]; IFI44L (HPRD) [PMID 15848144]; IFITM3 (HPRD) [PMID 12234937, 16055720]; IKBKE (IntAct) [PMID 17353931]; IL7R (BioGRID) [PMID 23151878]; ILF2 (BioGRID) [PMID 22939629, 35831314]; ILF3 (BioGRID) [PMID 22939629]; ITCH (HPRD) [PMID 16055720]; JUN (IntAct) [PMID 25609649]; KIF14 (BioGRID) [PMID 31586073].
SF3B1 interacts with KIF20A (BioGRID) [PMID 31586073]; KIF23 (BioGRID) [PMID 31586073]; KPNA1 (IntAct/BioGRID) [PMID 26496610]; KPNA2 (BioGRID) [PMID 26344197]; KRR1 (BioGRID) [PMID 33961781]; L1TD1 (IntAct) [PMID 25702638]; LARP7 (BioGRID) [PMID 26725010, 29845934, 33961781]; LATS1 (BioGRID) [PMID 35941108]; LGR4 (BioGRID) [PMID 24639526]; LIN28A (IntAct/BioGRID) [PMID 33961781, 34816099]; LIN28B (BioGRID) [PMID 33961781]; LMNA (BioGRID) [PMID 25948554]; LONP1 (BioGRID) [PMID 26344197]; LRRC59 (BioGRID) [PMID 32788342]; LRRK2 (IntAct) [PMID 31046837]; LSM4 (BioGRID) [PMID 35271311]; MAGOH (IntAct/BioGRID) [PMID 23084401, 35271311]; MALAT1 (BioGRID) [PMID 28973437]; MAP1LC3B (BioGRID) [PMID 33545068]; MAPRE3 (BioGRID) [PMID 35831314]; MATR3 (BioGRID) [PMID 29511296]; MAU2 (BioGRID) [PMID 31010829]; MCM2 (BioGRID) [PMID 22939629, 26344197]; MCM4 (BioGRID) [PMID 26344197]; MCM5 (BioGRID) [PMID 24981860, 25963833, 26344197].
SF3B1 interacts with MCM6 (BioGRID) [PMID 22939629]; MCM7 (BioGRID) [PMID 26344197, 35831314]; MDM2 (BioGRID) [PMID 24147044]; MECOM (BioGRID) [PMID 23858473]; MELK (HPRD) [PMID 16216881]; MEPCE (BioGRID) [PMID 29845934]; MFAP1 (BioGRID) [PMID 31390568, 35271311]; MINDY4 (BioGRID) [PMID 29795372]; MIR1-1 (BioGRID) [PMID 28431233]; MIR1-2 (BioGRID) [PMID 28431233]; MIR106A (BioGRID) [PMID 28431233]; MIR106B (BioGRID) [PMID 28431233]; MIR107 (BioGRID) [PMID 28431233]; MIR10B (BioGRID) [PMID 28431233]; MIR122 (BioGRID) [PMID 28431233]; MIR128-1 (BioGRID) [PMID 28431233]; MIR128-2 (BioGRID) [PMID 28431233]; MIR138-1 (BioGRID) [PMID 28431233]; MIR138-2 (BioGRID) [PMID 28431233]; MIR140 (BioGRID) [PMID 28431233]; MIR141 (BioGRID) [PMID 28431233]; MIR143 (BioGRID) [PMID 28431233]; MIR145 (BioGRID) [PMID 28431233]; MIR155 (BioGRID) [PMID 28431233]; MIR15A (BioGRID) [PMID 28431233].
SF3B1 interacts with MIR15B (BioGRID) [PMID 28431233]; MIR16-1 (BioGRID) [PMID 28431233]; MIR16-2 (BioGRID) [PMID 28431233]; MIR17 (BioGRID) [PMID 28431233]; MIR18A (BioGRID) [PMID 28431233]; MIR18B (BioGRID) [PMID 28431233]; MIR199A1 (BioGRID) [PMID 28431233]; MIR199A2 (BioGRID) [PMID 28431233]; MIR19A (BioGRID) [PMID 28431233]; MIR19B1 (BioGRID) [PMID 28431233]; MIR19B2 (BioGRID) [PMID 28431233]; MIR200A (BioGRID) [PMID 28431233]; MIR200B (BioGRID) [PMID 28431233]; MIR200C (BioGRID) [PMID 28431233]; MIR205 (BioGRID) [PMID 28431233]; MIR206 (BioGRID) [PMID 28431233]; MIR20A (BioGRID) [PMID 28431233]; MIR20B (BioGRID) [PMID 28431233]; MIR21 (BioGRID) [PMID 28431233]; MIR214 (BioGRID) [PMID 28431233]; MIR221 (BioGRID) [PMID 28431233]; MIR222 (BioGRID) [PMID 28431233]; MIR25 (BioGRID) [PMID 28431233]; MIR29A (BioGRID) [PMID 28431233]; MIR29B1 (BioGRID) [PMID 28431233].
SF3B1 interacts with MIR29B2 (BioGRID) [PMID 28431233]; MIR29C (BioGRID) [PMID 28431233]; MIR31 (BioGRID) [PMID 28431233]; MIR34A (BioGRID) [PMID 28431233]; MIR34B (BioGRID) [PMID 28431233]; MIR34C (BioGRID) [PMID 28431233]; MIR363 (BioGRID) [PMID 28431233]; MIR429 (BioGRID) [PMID 28431233]; MIR451A (BioGRID) [PMID 28431233]; MIR7-2 (BioGRID) [PMID 28431233]; MIR7-3 (BioGRID) [PMID 28431233]; MIR9-1 (BioGRID) [PMID 28431233]; MIR9-2 (BioGRID) [PMID 28431233]; MIR9-3 (BioGRID) [PMID 28431233]; MIR92A1 (BioGRID) [PMID 28431233]; MIR92A2 (BioGRID) [PMID 28431233]; MIR93 (BioGRID) [PMID 28431233]; MIR98 (BioGRID) [PMID 28431233]; MIRLET7A1 (BioGRID) [PMID 28431233]; MIRLET7A2 (BioGRID) [PMID 28431233]; MIRLET7A3 (BioGRID) [PMID 28431233]; MIRLET7B (BioGRID) [PMID 28431233]; MIRLET7C (BioGRID) [PMID 28431233]; MIRLET7D (BioGRID) [PMID 28431233]; MIRLET7E (BioGRID) [PMID 28431233].
SF3B1 interacts with MIRLET7F1 (BioGRID) [PMID 28431233]; MIRLET7F2 (BioGRID) [PMID 28431233]; MIRLET7G (BioGRID) [PMID 28431233]; MIRLET7I (BioGRID) [PMID 28431233]; MKI67 (HPRD) [PMID 15848144]; MKRN1 (BioGRID) [PMID 32460013]; MMGT1 (IntAct/BioGRID) [PMID 26496610]; MOB4 (BioGRID) [PMID 26344197]; MTF1 (BioGRID) [PMID 28416769]; MYC (IntAct/BioGRID) [PMID 20936779, 29467282, 35013218, 36424410]; MYCN (BioGRID) [PMID 35013218]; MYO1C (IntAct/BioGRID) [PMID 26496610, 35831314]; N4BP2 (BioGRID) [PMID 35271311]; NAA40 (BioGRID) [PMID 33916271]; NAF1 (IntAct/BioGRID) [PMID 26496610]; NCBP1 (IntAct/BioGRID) [PMID 32960270, 35271311]; NCBP2 (IntAct) [PMID 32960270]; NCL (HPRD) [PMID 15848144]; NEIL1 (BioGRID) [PMID 33961781]; NEK4 (IntAct/BioGRID) [PMID 25798074]; NELFE (BioGRID) [PMID 20305087]; NES (IntAct/BioGRID) [PMID 26496610]; NFIC (IntAct/BioGRID) [PMID 30021884]; NIPBL (BioGRID) [PMID 31010829]; NOL12 (BioGRID) [PMID 26186194].
SF3B1 interacts with NOLC1 (HPRD) [PMID 15848144]; NONO (HPRD) [PMID 15848144]; NOP2 (HPRD) [PMID 15848144]; NPM1 (HPRD) [PMID 15848144]; NR2C2 (BioGRID) [PMID 30463901]; NRG1 (HPRD) [PMID 12234937]; NRIP1 (IntAct) [PMID 35914814]; NSRP1 (BioGRID) [PMID 35271311]; NTRK1 (BioGRID) [PMID 25921289]; NUDCD2 (BioGRID) [PMID 32665550]; NUDT21 (IntAct/BioGRID) [PMID 21900206]; NUPR1 (BioGRID) [PMID 32780723]; OBSL1 (BioGRID) [PMID 24711643]; P4HA1 (BioGRID) [PMID 35271311]; PAGE4 (BioGRID) [PMID 32698014]; PAK4 (IntAct) [PMID 29100370]; PARP1 (HPRD) [PMID 15848144]; PAXBP1 (BioGRID) [PMID 35271311]; PCNP (BioGRID) [PMID 35271311]; PDCD7 (HPRD) [PMID 15146077]; PDS5A (BioGRID) [PMID 31010829]; PHB1 (BioGRID) [PMID 27025967]; PHF23 (BioGRID) [PMID 35831314]; PHF5A (IntAct/BioGRID/HPRD) [PMID 12234937, 22939629, 24981860, 26344197, 27720643, 28541300 and 4 more]; PHLPP1 (BioGRID) [PMID 33397691].
SF3B1 interacts with PIAS1 (HPRD) [PMID 15848144]; PIGS (IntAct/BioGRID) [PMID 26496610]; PIH1D1 (BioGRID) [PMID 28515276]; PINK1 (BioGRID) [PMID 31300519]; PLEKHA4 (BioGRID) [PMID 31091453]; PLK4 (IntAct/BioGRID) [PMID 24981860]; PLRG1 (IntAct/BioGRID) [PMID 22365833, 33509932, 35271311, 35831314]; PNN (BioGRID) [PMID 35271311]; PPAN (IntAct/BioGRID) [PMID 28514442]; PPIL1 (BioGRID) [PMID 35271311]; PPIL2 (IntAct) [PMID 33509932]; PPP1CA (IntAct/DIP/BioGRID) [PMID 22940584, 35831314]; PPP1R8 (BioGRID/HPRD) [PMID 12105215]; PPP4C (BioGRID) [PMID 35271311]; PPP4R2 (IntAct/BioGRID) [PMID 28330616, 35271311]; PPP4R3A (BioGRID) [PMID 35271311]; PRC1 (BioGRID) [PMID 31586073]; PRKDC (BioGRID/HPRD) [PMID 15848144, 35831314]; PRKN (BioGRID) [PMID 35256949, 35509820]; PRMT1 (BioGRID) [PMID 34728620]; PRP4K (BioGRID) [PMID 35271311]; PRPF19 (BioGRID) [PMID 26344197, 35271311, 35831314]; PRPF3 (BioGRID) [PMID 26344197, 35271311]; PRPF31 (BioGRID) [PMID 22939629, 26344197]; PRPF4 (BioGRID) [PMID 26344197, 35271311].
SF3B1 interacts with PRPF40A (BioGRID/HPRD) [PMID 16055720, 35271311, 35831314]; PRPF6 (BioGRID) [PMID 35271311]; PRPF8 (IntAct/BioGRID/HPRD) [PMID 15848144, 22939629, 28515276, 33509932, 35271311, 35831314]; PRR11 (IntAct/BioGRID) [PMID 26186194, 28514442, 33961781]; PSME3 (BioGRID) [PMID 29934401]; PTBP3 (IntAct) [PMID 22575643]; PUF60 (IntAct/BioGRID) [PMID 17353931, 26344197, 35831314]; RAB3IP (BioGRID) [PMID 35271311]; RAF1 (BioGRID) [PMID 36244648]; RALY (BioGRID) [PMID 35271311]; RANBP2 (BioGRID) [PMID 35271311]; RAPGEF3 (HPRD) [PMID 16055720]; RBM10 (BioGRID) [PMID 35271311]; RBM14 (BioGRID) [PMID 22939629]; RBM15 (BioGRID) [PMID 26575292]; RBM17 (IntAct/DIP/BioGRID/HPRD) [PMID 12234937, 17589525, 22365833, 28514442, 33961781, 35271311 and 2 more]; RBM22 (BioGRID) [PMID 35271311]; RBM25 (BioGRID) [PMID 35271311]; RBM39 (BioGRID) [PMID 16051665, 28302793, 35271311]; RBM48 (IntAct) [PMID 33509932]; RBM7 (IntAct/BioGRID) [PMID 26186194, 28514442]; RBM8A (BioGRID) [PMID 35271311]; RBMX (BioGRID) [PMID 22939629, 35831314]; RBMX2 (IntAct) [PMID 33509932]; RC3H1 (BioGRID) [PMID 30209976].
SF3B1 interacts with RC3H2 (BioGRID) [PMID 30209976]; RCHY1 (BioGRID) [PMID 34091597]; RECQL4 (BioGRID) [PMID 29229926]; REST (BioGRID) [PMID 27976729]; REXO4 (BioGRID) [PMID 33961781]; RHBDD1 (BioGRID) [PMID 31177093]; RICTOR (BioGRID) [PMID 35973513]; RIGI (BioGRID) [PMID 32513696]; RIN3 (IntAct/BioGRID) [PMID 32552912]; RIOK1 (BioGRID) [PMID 21081503]; RNF113A (IntAct/BioGRID) [PMID 33509932, 35819319]; RNF2 (BioGRID) [PMID 24457600]; RNF4 (BioGRID) [PMID 29180619]; RNF8 (BioGRID) [PMID 35831895]; RNPC3 (BioGRID) [PMID 35271311]; RNPS1 (IntAct/BioGRID) [PMID 17353931]; RNU11 (BioGRID) [PMID 15146077]; RNU12 (BioGRID) [PMID 15146077]; RPA1 (BioGRID) [PMID 24332808]; RPA2 (BioGRID) [PMID 24332808]; RPA3 (BioGRID) [PMID 24332808]; RPL10 (BioGRID) [PMID 22751105]; RPL13 (BioGRID) [PMID 33961781]; RPL18A (BioGRID) [PMID 22751105]; RPL19 (BioGRID) [PMID 33961781].
SF3B1 interacts with RPL23A (IntAct/BioGRID) [PMID 22751105, 30021884]; RPL26 (BioGRID) [PMID 33961781]; RPL3 (BioGRID) [PMID 22751105, 33961781]; RPL31 (BioGRID) [PMID 33961781]; RPL35 (BioGRID) [PMID 33961781]; RPLP0 (BioGRID) [PMID 33961781]; RPS10 (BioGRID) [PMID 33961781]; RPS19 (BioGRID) [PMID 33961781]; RPS2 (IntAct/BioGRID) [PMID 22751105, 26186194, 28514442, 33961781]; RPS8 (IntAct/BioGRID) [PMID 26186194, 28514442]; RPSA (BioGRID) [PMID 26186194, 33961781]; RPSA2 (BioGRID) [PMID 33961781]; RRS1 (IntAct/BioGRID) [PMID 28514442, 33961781]; RSL1D1 (BioGRID) [PMID 33961781]; RSPH1 (IntAct) [PMID 35914814]; RSRC1 (BioGRID) [PMID 35271311]; SAP130 (BioGRID) [PMID 18173839]; SAP18 (BioGRID) [PMID 35271311]; SART1 (BioGRID) [PMID 22939629, 26344197, 35271311]; SART3 (BioGRID) [PMID 24984263]; SCARB2 (IntAct/BioGRID) [PMID 30833792]; SCARNA22 (BioGRID) [PMID 22751105]; SCNM1 (IntAct/BioGRID) [PMID 33509932, 35271311]; SF1 (IntAct/BioGRID) [PMID 26420826, 31110137]; SF3A1 (BioGRID/HPRD) [PMID 12234937, 16055720, 22939629, 24981860, 26344197, 35271311 and 1 more].